# essential tremor 6

Organism: Homo sapiens
Source: Alliance of Genome Resources disease annotations
Evidence codes: IAGP association of genotype and phenotype

An essential tremor that is characterized by adult-onset kinetic and/or postural tremor usually affecting the upper limbs and that has material basis in heterozygous trinucleotide GGC repeat expansion in the 5-prime untranslated region of the NOTCH2NLC gene on chromosome 1q21.

Associated genes (1):
- NOTCH2NLC (notch 2 N-terminal like C): implicated, IAGP

Identifier: DOID:0081295
Synonyms: ETM6; hereditary essential tremor 6
Parent terms: is a autosomal dominant disease; is a essential tremor
